LINC00482 (Homo sapiens): relations recorded in MSigDB transcription factor motif sets

LINC00482 has its expression controlled by REPIN1; TEAD1; TFAP4.